# ALM(WBbt:0005406)

Organism: Caenorhabditis elegans
Source: WormEnrichr library Anatomic Associations WormBase 2018
Set type: genes associated with an anatomical structure

Genes (96):
gab-1, mec-6, mtd-1, ceh-13, unc-73, pat-2, pkc-1, nlp-7, mfb-1, cam-1, lgc-55, exc-9, cct-2, eat-4, chdp-1, sdn-1, kqt-1, nipi-3, rhgf-2, alr-1, rig-6, unc-9, pat-4, mec-7, lin-14,
svh-5, daf-1, mec-19, ncs-7, pat-6, ceh-14, aex-6, unc-36, mec-8, elpc-1, acr-23, nssp-76, C03A3.3, mab-21, poml-1, ptl-1, lin-4, cct-4, mir-241, str-33, hlh-14, crml-1, lgc-12, nlp-69, inx-7,
mig-2, tol-1, riok-1, mec-10, max-2, unc-62, mec-2, flp-20, unc-69, let-7, rpm-1, dgn-1, ari-1.1, unc-32, tiam-1, kvs-4, egl-21, lin-41, lgc-37, mps-1, tba-1, sax-7, coel-1, fbl-1, degt-1,
acp-2, ceh-20, tyra-2, pdfr-1, txdc-9, mec-3, dop-1, goa-1, deg-3, dyn-1, kqt-3, egl-2, zyg-8, dsh-1, mir-84, mec-17, sam-10, nid-1, elp-1, mig-10, mec-4
